Organism: Homo sapiens
Source: DisGeNET, all sources
Class: Finding

Score 0.1 to 0.3 (7):
- EDN3 (endothelin 3)
- EDNRB (endothelin receptor type B)
- ANOS1 (anosmin 1)
- MITF (melanocyte inducing transcription factor)
- PIGA (phosphatidylinositol glycan anchor biosynthesis class A)
- SOX10 (SRY-box transcription factor 10)
- MKS1 (MKS transition zone complex subunit 1)

Disease: Olfactory lobe agenesis
UMLS: C1855331
